Organism: Homo sapiens
Source: Harmonizome dataset CCLE Cell Line Gene Mutation Profiles
Set type: cell line
Association: gene-cell line associations by mutation of gene in cell line
Measurement: gene mutation by hybrid capture sequencing

Genes (108):
AAK1 ACACA ADAM17 ADAM28 ADGRG4 AKAP12 ALPK1 ALPK2 ARNT ASPH BCL11A BCL3 BCR BIRC6 BLNK BTG1 CACNB2 CBL CDK11A CDK11B CDK20 CDKL2 CIC CLTC CLTCL1
CNTN6 COL14A1 COL1A1 COQ8A CREB3L2 CSNK1D CTBP2 CTNNA2 CUBN CXCL12 DPYD DYRK1A EGFR EIF4B EIF4E EP300 EPHA10 EPHA5 EPHA6 ERCC6 ETV1 FANCA FLI1 FN1 FSCB
GRIA3 GUCY2C HNF1A HSP90AA1 HSPA1B ILK KLK7 KPNA5 LRP2 MAF MAML3 MAP3K14 MAPKAPK3 MCM3AP-AS1 MET MRE11 MSH2 MYLK4 N4BP2 NAV3 NCAM1 NFIA NFKB1 NPM1 NPR1
NR1H2 NUP133 PAX3 PDK4 PIK3C2G PKN1 PLCG1 PLK2 PPM1E PRKDC PRP4K RASGRF2 RHOA RIF1 RPGRIP1 RPS6KA4 RPS6KA5 RPS6KL1 SEPTIN9 SMAD7 SP110 STK31 TEK TGFB2 TGS1
TLK1 TMEM123 TNFRSF1B TP63 TRIM33 TSHR UBE2O VEGFC

Set: HCC2218
disease: primary ductal carcinoma (Cell Line Ontology, CLO_0003652)
